Organism: Rattus norvegicus
Source: Alliance of Genome Resources disease annotations
Evidence codes: IEA electronic annotation

Associated genes (1):
- Kynu (kynureninase): implicated via orthology, IEA based on KYNU (Hsa)

Disease: hydroxykynureninuria
An amino acid metabolic disorder characterized by impaired tryptophan metabolism resulting in high urinary excretion of kynurenine, xanthurenic acid and 3-hydroxykynurenine that has material basis in homozygous or compound heterozygous mutation in the KYNU gene on chromosome 2q22.2.
Identifier: DOID:0112257
Synonyms: kynureninase deficiency; KYNURENINASE DEFICIENCY, PARTIAL; xanthurenic aciduria
Parent terms: is a autosomal recessive disease; is a amino acid metabolic disorder
